Organism: Homo sapiens
Source: miEAA, NPInter mature

microRNAs (6):
- hsa-miR-151a-3p
- hsa-miR-323a-3p
- hsa-miR-369-3p
- hsa-miR-376a-3p
- hsa-miR-376b-3p
- hsa-miR-382-5p

microRNA set: RP11-340I6.8
